SPOCD1 (Homo sapiens): relations recorded in curated interaction databases

SPOCD1 interacts with APEX1 (BioGRID) [PMID 28986522]; PPP1CA (IntAct/BioGRID) [PMID 19389623]; PPP1CC (IntAct/BioGRID) [PMID 21382349].